Gene set: kinetochore assembly (GO:0051382)
Species: Caenorhabditis elegans
Database: WormEnrichr library Coexpression Predicted GO Biological Process 2018
Set type: genes predicted for the term from their co-expression with genes already linked to it

Genes (59):
hsr-9, lex-1, hcp-2, hcp-6, mcm-7, ctf-4, zyg-12, rnr-1, isw-1, swsn-2.2, dsh-2, cdk-1, npp-5, act-2, pig-1, hcf-1, lin-35, rfc-3, pri-1, plk-1, npp-10, T19H12.2, zen-4, ung-1, ergo-1,
skp-1, rae-1, scc-1, bub-3, rba-1, rpa-1, efl-1, pole-1, spt-16, lin-53, mes-4, hcp-1, crn-1, rad-51, dscc-1, pcn-1, icp-1, mcm-4, mcm-10, hcp-4, top-2, tim-1, ani-1, wee-1.3, rpa-2,
cyb-1, pold-1, cyk-4, fzy-1, npp-8, kle-2, lin-54, orc-5, nasp-2
